Organism: Homo sapiens
Source: Enrichr library BioPlex 2017
Set type: proteins that physically interact with the named protein or belong to its complex
Resource: http://bioplex.hms.harvard.edu/

Genes (27):
COG1 GCN1 XPO4 DOLK THADA USP22 COG3 STAG1 SLC39A11 ATM COG5 COG8 IPO7 HIP1R INTS2 CIP2A TNPO3 COG2 XPO7 XPO6 COG7 TTI1 TNPO2 CDK5RAP3 ATR
UTP20 MTOR

Gene list: CD274
